LNPEP
Homo sapiens, Harmonizome dataset Pathway Commons Protein-Protein Interactions

leucyl/cystinyl aminopeptidase. This gene encodes a zinc-dependent aminopeptidase that cleaves vasopressin, oxytocin, lys-bradykinin, met-enkephalin, dynorphin A and other peptide hormones. The protein can be secreted in maternal serum, reside in intracellular vesicles with the insulin-responsive glucose transporter GLUT4, or form a type II integral membrane glycoprotein. The protein catalyzes the final step in the conversion of angiotensinogen to angiotensin IV (AT4) and is also a receptor for AT4. Alternative splicing results in multiple transcript variants encoding different isoforms. [provided by RefSeq, Jul 2008] (NCBI Entrez Gene Database, 4012)

Link: http://www.ncbi.nlm.nih.gov/gene/4012
Set type: interacting protein
Association: protein-protein associations from low-throughput or high-throughput protein-protein interaction data
Measurement: association by data aggregation

Genes (152):
A2M, ABCC4, ACP2, ADGRE5, ADGRL4, ADNP, AKT1, AKT2, AP2B1, APMAP, ASAH1, ATP1B3, ATP6AP1, ATP6V0A2, BSG, BTD, BTN2A1, CD109, CD276, CD36, CD40, CD44, CD47, CD59, CD63,
CLDND1, CLN5, CLPTM1, CLU, COL5A1, COLGALT1, CRTAP, CTSD, DNASE2, DPP7, DSG1, ECE1, EMC1, EMP1, EMP3, ERO1A, EYS, FAP, FBN1, FBXO6, FHOD1, FKBP10, FKBP9, FOLR1, GAA,
GBA1, GLMP, GNS, GUSB, HEXA, HGSNAT, HNF4A, HSPA13, HYOU1, ICAM2, IGF2R, IL13RA2, ITGA3, ITGA5, ITGAV, ITGB1, L1CAM, LAMA5, LAMC1, LAMP1, LAMP2, LGALS3BP, M6PR, MAN2B1, MARCKS,
MAX, MPZL1, MPZL2, MYC, NCEH1, NCSTN, NOMO1, NPC1, NPTN, NUP210, P3H1, P4HA1, P4HTM, PACC1, PCYOX1, PIGR, PIGS, PIGT, PLA2G15, PLOD1, PLOD2, PLOD3, PLPP2, PLXNB2, PODXL2,
POFUT4, PPT1, PRDX3, PRKD2, PRNP, PSAP, PTPRJ, SCARB1, SCARB2, SEL1L, SERPINA1, SETD3, SGSH, SIAE, SLC11A2, SLC12A2, SLC15A4, SLC29A1, SLC2A4, SLC36A4, SLC3A2, SLC43A3, SLC46A1, SLC7A1, SLC9A7,
SLCO3A1, SMAD9, SPPL2A, SSR1, STOM, STT3A, STT3B, SUMF1, SUN2, SYPL1, TAF1, TFRC, TMEM181, TMEM87A, TMX3, TNKS, TNKS2, TPBG, TPP1, TREML2, TSPAN3, TSPEAR, TUBB, TUBB4A, TXNDC15,
UBC, VPS37C
